brain ischemia; hypertension; stroke
Homo sapiens, Harmonizome dataset GAD Gene-Disease Associations

disease cluster belonging to disease group cardiovascular (Genetic Association Database)

Set type: disease
Association: gene-disease associations curated from genetic association studies
Measurement: genetic association by data aggregation from genome-wide association and other genetic association studies

Genes (8):
ADD1 ALOX5AP CDKN2A CDKN2B CIITA CYP4A11 CYP4F2 PDE4D
